Organism: Homo sapiens
Source: miEAA, miRPathDB GO Biological process mature

microRNAs (45):
- hsa-miR-503-5p
- hsa-miR-6730-3p
- hsa-miR-27b-3p
- hsa-miR-6132
- hsa-miR-200c-3p
- hsa-miR-877-5p
- hsa-miR-574-3p
- hsa-miR-96-5p
- hsa-miR-27a-5p
- hsa-miR-6722-3p
- hsa-miR-196a-5p
- hsa-miR-196b-5p
- hsa-miR-365a-3p
- hsa-miR-203a-5p
- hsa-miR-146a-5p
- hsa-miR-145-5p
- hsa-miR-206
- hsa-miR-22-3p
- hsa-miR-29b-3p
- hsa-miR-27a-3p
- hsa-miR-133b
- hsa-miR-3616-3p
- hsa-miR-200b-3p
- hsa-miR-155-5p
- hsa-miR-429
- hsa-miR-135a-5p
- hsa-miR-708-5p
- hsa-miR-152-3p
- hsa-miR-1909-3p
- hsa-miR-125a-5p
- hsa-miR-138-5p
- hsa-let-7b-5p
- hsa-miR-95-3p
- hsa-miR-6765-5p
- hsa-miR-184
- hsa-miR-15b-5p
- hsa-miR-133a-3p
- hsa-miR-181a-5p
- hsa-miR-29a-3p
- hsa-miR-451a
- hsa-miR-195-5p
- hsa-miR-6836-5p
- hsa-let-7a-5p
- hsa-let-7a-3p
- hsa-miR-198

microRNA set: positive regulation of cyclin-dependent protein kinase activity
